Gene group: Carbon-nitrogen hydrolases of linear amides (CNHLA)
Species: Drosophila melanogaster
Database: FlyBase gene groups
Identifier: FBgg0001308
Parent terms: subgroup of Carbon-nitrogen hydrolases (non-peptidase) (CNHNP)
Child terms with annotated genes: Fatty acid amide hydrolases (FAAH) (5); Vanins (VNN) (3); Asparaginases (APAS) (3); Aminoacylases (AMC) (6); Unclassified carbon-nitrogen hydrolases of linear amides (CNHLA-U) (17); Adenosine monophosphoramidases (AMPA) (3); N-acetylmuramoyl-l-alanine amidases (NAMAA) (6); Peptide deformylases (PDF) (2); Chitin deacetylases (CDAC) (4); Aspartylglucosaminidases (AGA) (3); Rpd3/hda1 lysine deacetylases (RPD3-HDA1) (5)

Fatty acid amide hydrolases (FAAH) (5):
- CG5112 (uncharacterized protein)
- CG5191 (uncharacterized protein)
- CG7900 (uncharacterized protein)
- CG7910 (uncharacterized protein)
- CG8839 (uncharacterized protein)

Vanins (VNN) (3):
CG32750, CG32751, vanin-like

Asparaginases (APAS) (3):
- CG8526 (uncharacterized protein)
- CG7860 (uncharacterized protein)
- CG6428 (uncharacterized protein)

Aminoacylases (AMC) (6):
CG17110 CG6733 CG6465 CG17109 CG6726 CG6738

Unclassified carbon-nitrogen hydrolases of linear amides (CNHLA-U) (17):
dj-1beta, CDase, Ntan1, CG8132, pyd3, t, PIG-L, tun, NitFhit, CG17065, KFase, GLS, Pngl, Nadsyn, DJ-1alpha, Naam, Btnd

Adenosine monophosphoramidases (AMPA) (3):
- HINT1 (histidine triad nucleotide binding protein 1)
- CG34015 (uncharacterized protein)
- CG15362 (uncharacterized protein)

N-acetylmuramoyl-l-alanine amidases (NAMAA) (6):
- PGRP-SC2 (Peptidoglycan recognition protein SC2)
- PGRP-SB1 (Peptidoglycan recognition protein SB1)
- PGRP-SB2 (Peptidoglycan recognition protein SB2)
- PGRP-SC1a (Peptidoglycan recognition protein SC1a)
- PGRP-LB (Peptidoglycan recognition protein LB)
- PGRP-SC1b (Peptidoglycan recognition protein SC1b)

Peptide deformylases (PDF) (2):
- CG31278 (uncharacterized protein)
- CG31373 (uncharacterized protein)

Chitin deacetylases (CDAC) (4):
- Cda9 (Chitin deacetylase-like 9)
- Cda5 (Chitin deacetylase-like 5)
- serp (serpentine)
- ChLD3 (Chitin and LDLR binding deacetylase 3)

Aspartylglucosaminidases (AGA) (3):
- CG1827 (uncharacterized protein)
- CG4372 (uncharacterized protein)
- CG10474 (uncharacterized protein)

Rpd3/hda1 lysine deacetylases (RPD3-HDA1) (5):
HDAC1, HDAC11, HDAC3, HDAC4, HDAC6
